Gene list: PMC7608835-aba3058 Table S1.xlsx-EWSR1-FLI1 Targets literature-Reference FLI1
Species: Homo sapiens
Database: Enrichr library Rummagene transcription factors
Study: PMC7608835
Set type: gene sets mined from supplementary tables of open-access papers
Resource: https://rummagene.com/

Genes (13):
- TGFBR2 (transforming growth factor beta receptor 2)
- EZH2 (enhancer of zeste 2 polycomb repressive complex 2 subunit)
- LOX (lysyl oxidase)
- CACNB2 (calcium voltage-gated channel auxiliary subunit beta 2)
- BCL2 (BCL2 apoptosis regulator)
- MEIS2 (Meis homeobox 2)
- ETS1 (ETS proto-oncogene 1, transcription factor)
- NR0B1 (nuclear receptor subfamily 0 group B member 1)
- IGFBP3 (insulin like growth factor binding protein 3)
- FCGRT (Fc gamma receptor and transporter)
- AURKB (aurora kinase B)
- NKX2-2 (NK2 homeobox 2)
- CAV1 (caveolin 1)
